GO term: pigment biosynthetic process
Species: Arabidopsis thaliana
Database: Gene Ontology annotations
Description: The chemical reactions and pathways resulting in the formation of a pigment, any general or particular coloring matter in living organisms, e.g. melanin.
Identifier: GO:0046148
Synonyms: pigment anabolism; pigment biosynthesis; pigment formation; pigment synthesis
Parent terms: is a pigment metabolic process
Child terms with annotated genes: heme biosynthetic process (14); anthocyanin-containing compound biosynthetic process (19); chlorophyll biosynthetic process (43); carotenoid biosynthetic process (24); flavone biosynthetic process (27)
Aspect: biological process
Evidence codes: IEA electronic annotation

Genes annotated directly: involved in, IEA (4):
- FLS1 (flavonol synthase 1)
- HEMC (hydroxymethylbilane synthase)
- LDOX (leucoanthocyanidin dioxygenase)
- MYB12 (myb domain protein 12)

Further genes annotated to more specific terms (110):
- ABA1 (zeaxanthin epoxidase (ZEP) (ABA1))
- ABA4 (abscisic acid (aba)-deficient 4)
- ACLA-1 (ATP-citrate lyase A-1)
- ALB1 (ALBINA 1)
- AT1G06000 (UDP-Glycosyltransferase superfamily protein)
- AT1G28100 (uncharacterized protein)
- AT1G74470 (Pyridine nucleotide-disulfide oxidoreductase family protein)
- AT2G22960 (alpha/beta-Hydrolases superfamily protein)
- AT2G40400 (DUF399 family protein, putative (DUF399 and DUF3411))
- AT3G24200 (FAD/NAD(P)-binding oxidoreductase family protein)
- AT3G28430 (CLEC16A-like protein)
- AT3G58110 (uncharacterized protein)
- AT4G14090 (UDP-Glycosyltransferase superfamily protein)
- AT5G17040 (UDP-Glycosyltransferase superfamily protein)
- AT5MAT (HXXXD-type acyl-transferase family protein)
- ATAN11 (Transducin/WD40 repeat-like superfamily protein)
- BETA-OHASE 1 (beta-hydroxylase 1)
- BETA-OHASE 2 (beta-carotene hydroxylase 2)
- BHLH32 (basic helix-loop-helix 32)
- CH1 (Pheophorbide a oxygenase family protein with Rieske 2Fe-2S domain-containing protein)
- CHLI1 (P-loop containing nucleoside triphosphate hydrolases superfamily protein)
- CHLI2 (magnesium chelatase i2)
- CHLM (magnesium-protoporphyrin IX methyltransferase)
- CIP7 (COP1-interacting protein 7)
- CLA1 (Deoxyxylulose-5-phosphate synthase)
- COX10 (cytochrome c oxidase 10)
- COX15 (cytochrome c oxidase 15)
- CRD1 (dicarboxylate diiron protein, putative (Crd1))
- CRTISO (carotenoid isomerase)
- CYP711A1 (cytochrome P450, family 711, subfamily A, polypeptide 1)
- CYP97A3 (cytochrome P450, family 97, subfamily A, polypeptide 3)
- CYP97B3 (cytochrome P450, family 97, subfamily B, polypeptide 3)
- DFR (dihydroflavonol 4-reductase)
- DMR6 (2-oxoglutarate (2OG) and Fe(II)-dependent oxygenase superfamily protein)
- DXPS1 (1-deoxy-D-xylulose 5-phosphate synthase 1)
- EMB3143 (YCF54)
- FC1
- FC2
- FdC2 (2Fe-2S ferredoxin-like superfamily protein)
- FLS2
- FLS3 (flavonol synthase 3)
- FLS4 (flavonol synthase 4)
- FLS5 (flavonol synthase 5)
- FLS6 (flavonol synthase 6)
- FLU (Tetratricopeptide repeat (TPR)-like superfamily protein)
- G4 (UbiA prenyltransferase family protein)
- GLB1 (nitrogen regulatory P-II-like protein)
- GSA1 (glutamate-1-semialdehyde-2,1-aminomutase)
- GSA2 (glutamate-1-semialdehyde 2,1-aminomutase 2)
- GUN4 (protein GENOMES UNCOUPLED 4)
- GUN5 (magnesium-chelatase subunit chlH, chloroplast, putative / Mg-protoporphyrin IX chelatase, putative (CHLH))
- HEMA1 (Glutamyl-tRNA reductase family protein)
- HEMA2 (Glutamyl-tRNA reductase family protein)
- HEMA3 (Glutamyl-tRNA reductase family protein)
- HEMB1 (Aldolase superfamily protein)
- hemb2 (Aldolase superfamily protein)
- HEMD (uroporphyrinogen-III synthase family protein)
- HEME1 (Uroporphyrinogen decarboxylase)
- HEME2 (Uroporphyrinogen decarboxylase)
- hemf2 (Coproporphyrinogen III oxidase)
- HEMG2 (Flavin containing amine oxidoreductase family)
- HST
- IM (Alternative oxidase family protein)
- IPP1 (isopentenyl diphosphate isomerase 1)
- IPP2 (isopentenyl pyrophosphate:dimethylallyl pyrophosphate isomerase 2)
- ISPF (isoprenoid F)
- LIN2 (Coproporphyrinogen III oxidase)
- LUT1 (Cytochrome P450 superfamily protein)
- LUT2 (Lycopene beta/epsilon cyclase protein)
- LYC (lycopene cyclase)
- LZF1 (light-regulated zinc finger protein 1)
- MUM4 (NAD-dependent epimerase/dehydratase family protein)
- MYB11 (myb domain protein 11)
- MYB111 (myb domain protein 111)
- MYBL2 (MYB-like 2)
- MYC3 (Basic helix-loop-helix (bHLH) DNA-binding family protein)
- MYC4 (Basic helix-loop-helix (bHLH) DNA-binding family protein)
- NAC042 (NAC domain containing protein 42)
- OMT1 (O-methyltransferase 1)
- PAP1
- PCB2 (NAD(P)-binding Rossmann-fold superfamily protein)
- PDS1 (4-hydroxyphenylpyruvate dioxygenase)
- PDS3 (phytoene desaturase 3)
- PIL5 (phytochrome interacting factor 3-like 5)
- POR C (protochlorophyllide oxidoreductase C)
- PORA (protochlorophyllide oxidoreductase A)
- PORB (protochlorophyllide oxidoreductase B)
- PPOX
- PSY (PHYTOENE SYNTHASE)
- RHM1 (rhamnose biosynthesis 1)
- RHM3 (rhamnose biosynthesis 3)
- RIF10 (polyribonucleotide nucleotidyltransferase)
- RNS1 (ribonuclease 1)
- SIRB (sirohydrochlorin ferrochelatase B)
- TED4 (Plant heme oxygenase (decyclizing) family protein)
- UF3GT (UDP-glucose:flavonoid 3-o-glucosyltransferase)
- UGT73B1 (UDP-glucosyl transferase 73B1)
- UGT73B2 (UDP-glucosyltransferase 73B2)
- UGT73B3 (UDP-glucosyl transferase 73B3)
- UGT73B4 (UDP-glycosyltransferase 73B4)
- UGT73B5 (UDP-glucosyl transferase 73B5)
- UGT73C6 (UDP-glucosyl transferase 73C6)
- UGT78D1 (UDP-glucosyl transferase 78D1)
- UGT78D2 (UDP-glucosyl transferase 78D2)
- UGT78D3 (UDP-glucosyl transferase 78D3)
- UGT84A2 (UDP-Glycosyltransferase superfamily protein)
- UGT89B1 (UDP-glucosyl transferase 89B1)
- UPM1 (urophorphyrin methylase 1)
- XK-2 (xylulose kinase-2)
- ZDS (zeta-carotene desaturase)
